deUFMylase activity
Sus scrofa, Gene Ontology annotations

A thiol-dependent isopeptidase activity that cleaves UFM1 from a target protein to which it is conjugated.

Identifier: GO:0071567
Synonyms: UFM1 hydrolase activity
Parent terms: is a cysteine-type peptidase activity; is a ubiquitin-like protein peptidase activity
Aspect: molecular function
Evidence codes: IBA biological aspect of ancestor; IEA electronic annotation

Genes annotated directly (2):
- UFSP1 (UFM1 specific peptidase 1): enables, IBA; IEA
- UFSP2 (UFM1 specific peptidase 2): enables, IBA; IEA
